# ZFP82 (ZFP82 zinc finger protein)

Organism: Homo sapiens
Source: TransmiR v3, ChIP-seq

Level 1: binding at a predicted promoter (19):
- hsa-mir-4793
- hsa-mir-4503
- hsa-mir-6835
- hsa-mir-4440
- hsa-mir-1302-3
- hsa-mir-626
- hsa-mir-340
- hsa-mir-4441
- hsa-mir-4726
- hsa-mir-6859-2
- hsa-mir-2467
- hsa-mir-6728
- hsa-mir-943
- hsa-mir-7-3
- hsa-mir-1302-10
- hsa-mir-486-1
- hsa-mir-4485
- hsa-mir-6752
- hsa-mir-12136

Level 2: binding at a promoter supported by high-throughput data (11):
- hsa-mir-1253
- hsa-mir-1825
- hsa-mir-2909
- hsa-mir-3680-1
- hsa-mir-4774
- hsa-mir-5000
- hsa-mir-5001
- hsa-mir-6070
- hsa-mir-6859-3
- hsa-mir-6866
- hsa-mir-762
